# 17150101-TableS1i

Organism: Homo sapiens
Source: Harmonizome dataset GeneSigDB Published Gene Signatures
Set type: PubMedID
Association: gene-PubMedID associations by PubMedID of publication reporting gene signature
Measurement: association by data aggregation

Genes (43):
ABCA12, AGA, ANKRA2, ANXA4, APPL2, ARSL, ASCC3, ATOSA, ATP2B1, BTG2, CCNG1, CDKN1A, DHRS2, ELF1, EPHA4, FAS, GADD45A, GALNT11, GDF15, GNAQ, H2AC17, H2BC21, KIDINS220, MDM2, MIR22HG,
MOG, PIK3R3, PKLR, PKN2, SESN1, SMAD1, SMAD5, SPAG1, SYTL2, TAF7L, TAP1, TIGAR, TNFRSF10A, TP53I3, TP53INP1, TSPAN6, ZNF546, ZNF654

Study: PMID:17150101
Link: http://genesigdb.org/genesigdb/signaturedetail.jsp?signatureId=17150101-TableS1i
